GO term: regulation of B cell activation
Species: Homo sapiens
Database: Gene Ontology annotations
Description: Any process that modulates the frequency, rate or extent of B cell activation.
Identifier: GO:0050864
Synonyms: regulation of B lymphocyte activation; regulation of B-cell activation; regulation of B-lymphocyte activation
Parent terms: is a regulation of lymphocyte activation
Regulates: regulates B cell activation
Child terms with annotated genes: regulation of B cell proliferation (57); regulation of isotype switching (23); regulation of B cell differentiation (26); negative regulation of B cell activation (24); positive regulation of B cell activation (64)
Aspect: biological process
Evidence codes: IBA biological aspect of ancestor; IDA direct assay; IEA electronic annotation; ISS sequence or structural similarity

Genes annotated directly (7):
- PPP2R3C (protein phosphatase 2 regulatory subunit B''gamma): involved in, IBA
- BTK (Bruton tyrosine kinase): involved in, IEA
- FCRL3 (Fc receptor like 3): involved in, IDA PMID:23857366
- CD19 (CD19 molecule): involved in, IDA PMID:1373518; IEA
- THEMIS2 (thymocyte selection associated family member 2): involved in, ISS; IEA
- MIR17HG (miR-17-92a-1 cluster host gene): involved in, ISS (occurs in spleen) PMID:24145403
- IL10 (interleukin 10): involved in, IDA PMID:35443184

Complexes and other annotated entities (1):
- Interleukin-10 complex: involved in, IDA PMID:35443184

Further genes annotated to more specific terms (100):
- AHR (aryl hydrocarbon receptor)
- AKIRIN2 (akirin 2)
- ATM (ATM serine/threonine kinase)
- BANK1 (B cell scaffold protein with ankyrin repeats 1)
- BCL2 (BCL2 apoptosis regulator)
- BMI1 (BMI1 proto-oncogene, polycomb ring finger)
- BTLA (B and T lymphocyte associated)
- CD22 (CD22 molecule)
- CD27 (CD27 molecule)
- CD300A (CD300a molecule)
- CD320 (CD320 molecule)
- CD38 (CD38 molecule)
- CD74 (CD74 molecule)
- CD81 (CD81 molecule)
- CDKN2A (cyclin dependent kinase inhibitor 2A)
- CHRNB2 (cholinergic receptor nicotinic beta 2 subunit)
- CLCF1 (cardiotrophin like cytokine factor 1)
- CR1 (complement C3b/C4b receptor 1 (Knops blood group))
- CTLA4 (cytotoxic T-lymphocyte associated protein 4)
- DDRGK1 (DDRGK domain containing 1)
- EBI3 (Epstein-Barr virus induced 3)
- EPHB2 (EPH receptor B2)
- FCGR2B (Fc gamma receptor IIb)
- FOXJ1 (forkhead box J1)
- GPR183 (G protein-coupled receptor 183)
- HMCES (5-hydroxymethylcytosine binding, ES cell specific)
- ID2 (inhibitor of DNA binding 2)
- IKZF3 (IKAROS family zinc finger 3)
- IL12A (interleukin 12A)
- IL12RB2 (interleukin 12 receptor subunit beta 2)
- IL13 (interleukin 13)
- IL2 (interleukin 2)
- IL21 (interleukin 21)
- IL27RA (interleukin 27 receptor subunit alpha)
- IL4 (interleukin 4)
- IL4I1 (interleukin 4 induced 1)
- IL5 (interleukin 5)
- IL6 (interleukin 6)
- IL7 (interleukin 7)
- INHA (inhibin subunit alpha)
- INHBA (inhibin subunit beta A)
- INPP5D (inositol polyphosphate-5-phosphatase D)
- IRS2 (insulin receptor substrate 2)
- KMT5B (lysine methyltransferase 5B)
- KMT5C (lysine methyltransferase 5C)
- LAPTM5 (lysosomal protein transmembrane 5)
- MAD2L2 (mitotic arrest deficient 2 like 2)
- MEF2C (myocyte enhancer factor 2C)
- MIF (macrophage migration inhibitory factor)
- MIR185 (microRNA 185)
- MLH1 (mutL homolog 1)
- MMP14 (matrix metallopeptidase 14)
- MNDA (myeloid cell nuclear differentiation antigen)
- MSH2 (mutS homolog 2)
- MZB1 (marginal zone B and B1 cell specific protein)
- NCKAP1L (NCK associated protein 1 like)
- NFAM1 (NFAT activating protein with ITAM motif 1)
- NFATC2 (nuclear factor of activated T cells 2)
- NOD2 (nucleotide binding oligomerization domain containing 2)
- PARP3 (poly(ADP-ribose) polymerase family member 3)
- PAXIP1 (PAX interacting protein 1)
- PCID2 (PCI domain containing 2)
- PMS2 (PMS1 homolog 2, mismatch repair system component)
- PRLR (prolactin receptor)
- PTPRC (protein tyrosine phosphatase receptor type C)
- RC3H1 (ring finger and CCCH-type domains 1)
- RIF1 (replication timing regulatory factor 1)
- SAMSN1 (SAM domain, SH3 domain and nuclear localization signals 1)
- SASH3 (SAM and SH3 domain containing 3)
- SFRP1 (secreted frizzled related protein 1)
- SH3KBP1 (SH3 domain containing kinase binding protein 1)
- SHLD1 (shieldin complex subunit 1)
- SHLD2 (shieldin complex subunit 2)
- SHLD3 (shieldin complex subunit 3)
- SLAMF8 (SLAM family member 8)
- SLC15A4 (solute carrier family 15 member 4)
- SPI1 (Spi-1 proto-oncogene)
- SUPT6H (SPT6 homolog, histone chaperone and transcription elongation factor)
- SYK (spleen associated tyrosine kinase)
- TCF3 (transcription factor 3)
- TFRC (transferrin receptor)
- TGFB1 (transforming growth factor beta 1)
- TIRAP (TIR domain containing adaptor protein)
- TLR9 (toll like receptor 9)
- TNFAIP3 (TNF alpha induced protein 3)
- TNFRSF13B (TNF receptor superfamily member 13B)
- TNFRSF13C (TNF receptor superfamily member 13C)
- TNFRSF14 (TNF receptor superfamily member 14)
- TNFRSF21 (TNF receptor superfamily member 21)
- TNFRSF4 (TNF receptor superfamily member 4)
- TNFSF13 (TNF superfamily member 13)
- TNFSF13B (TNF superfamily member 13b)
- TNFSF4 (TNF superfamily member 4)
- TNIP2 (TNFAIP3 interacting protein 2)
- TP53BP1 (tumor protein p53 binding protein 1)
- TYROBP (transmembrane immune signaling adaptor TYROBP)
- VAV3 (vav guanine nucleotide exchange factor 3)
- XBP1 (X-box binding protein 1)
- ZFP36L1 (ZFP36 like 1 zinc finger CCCH-type)
- ZFP36L2 (ZFP36 like 2 zinc finger CCCH-type)
